MKN45
Homo sapiens, Harmonizome dataset CCLE Cell Line Gene Expression Profiles

Human gastric adenocarcinoma, established from the poorly differentiated adenocarcinoma of the stomach (medullary type) of a 62-year-old woman. (BRENDA Tissue and Enzyme Source Ontology, BTO_0001225)

Set type: cell line
Association: gene-cell line associations by differential expression of gene across cell lines
Measurement: gene expression by microarray

High expression (258):
LIN7C, ING3, CCDC34, LGR4, KLHL27, DEUP1, ATXN7L3B, CEP295, PAK1, TES, CHORDC1, MCU, MRE11, CAPZA2, HYDIN, ST7, EI24, SGK2, TYW1, NHS, AGPAT2, CDKN2AIP, RAB21, MET, HDAC1,
MLKL, PACRGL, SLC38A4, PLA2G1B, DDX3X, ENTPD5, ZFP57, IPO11, FOXR1, UBE4B, CSTB, CAND1, ANKRD22, SRSF8, NEK4, CATSPERZ, JRKL, TPRXL, CYP2C18, FOXJ1, CEACAM5, NPHP1, MAP3K20-AS1, SMIM15, WDR5,
ARMC3, CRCP, DLG3, SLK, FCHO2, STK38L, PRKAR2A, AGR3, PLEKHA1, ZNF770, DNAH7, PTPRJ, DRC2, KIF9, ZDHHC20, MTMR2, INPP5A, KDM5A, GSTCD, TRIM40, DYRK2, DPCD, NUP107, TAF1D, HYOU1,
RNFT1, CLINT1, HOXC11, RIOX1, UPK1B, WNT16, TMED2, MORC4, CCT2, MRPL19, PIERCE1, PARD6B, RREB1, GLB1L2, GCN1, SP1, MAT2A, VSIG1, HORMAD1, ASL, SLC38A11, ST7-AS1, CCDC158, ADH1C, TLX1,
BDP1, DELEC1, TMEM141, CELA3A, EAF1, ABHD17C, ZNF236, LRIG2, CPSF6, LOC730102, CCDC6, NHLRC2, DACT2, WBP11, ZIC5, ALAS1, CMPK1, C6orf118, MIA2, TIRAP, CYMP, ARL14, SNORA25, PPIA, REG4,
ZNF445, CES3, C5orf22, FIGNL1, CNOT11, XPNPEP1, PFKFB2, MIER3, RAD52, AGR2, LARP1B, NAA50, APEH, XTBD1, CHRNA5, CALM1, SSU72, NARS2, DNAJC15, ZNF780B, MIGA1, NDUFA9, GMDS, DDX52, BTBD16,
TNFRSF21, AQR, LRP6, MDM2, NTSR1, IDE, B4GALT4, RPS27A, TXNL4A, UNC13A, RBMXL1, GALNT7, AP1AR, KIF1B, ZNF619, CCT6A, GALNT1, INO80C, PCDHAC1, EMSY, GGACT, C4BPA, LMTK2, MCCC2, TSPAN8,
TFDP1, SPINK7, SPICE1, COBL, SPRR1A, CWC15, TSPAN12, PPARG, BCL2L14, MOCS3, CFAP91, CPT1A, MED17, REPS2, TRIM10, KDM6A, AXDND1, RESF1, MNS1, ORC2, FRS2, NFRKB, DDX56, CASP6, NOS3,
CFAP126, LOC574538, B3GALT5, POF1B, IFT54, RERG, CNOT2, PSMC4, LOC100505727, SPINK4, AGMAT, SGPP2, LLPH, SRPK1, TMEM248, PPP1R1B, TBC1D15, NUMB, FUT4, EVPL, MRPL11, SLC45A3, FOXA3, IPO5, ZFX,
RPH3AL, ATP1B1, SAPCD2, ARCN1, MDFIC, ERI2, PDZD8, ZFC3H1, CLDN2, NCOR1, NPNT, UGT2B15, GFUS, COX7A2, APOBEC1, C3orf85, UGT1A6, ACER3, TUBBP5, VWA1, NOSTRIN, GIPC2, CYB5D1, UPK3B, CFAP69,
CD55, COX11, GATM, SOWAHA, WT1, CEACAM1, TTC19, PCA3

Low expression (250):
MPG, LUC7L, BABAM2, ICAM5, NPRL3, MUC7, NTPCR, TEF, FHIP2B, LOC100286925, A2ML1, ANKRD30BL, CD14, IBSP, TANK, STAR, FAM234A, STUB1, APOL4, CCDC107, CD300LD-AS1, GUK1, HPS5, WIF1, MRPL33,
CCL23, LOC100506124, PPP1R2C, FRZB, OSTM1, DEFB129, HHIP, ABCA17P, ZMAT5, LOC100505942, RNF146, YPEL4, SLC4A1AP, PYY2, KLF14, WDR26, WASHC3, SMIM19, RBM20, SNAP47, NRSN2, JOSD1, MKRN1, TMEM119, ASH2L,
LOC100507557, AXIN1, ANKS1B, TMEM187, WDR37, GGPS1, C6orf120, ATXN2, ARID1A, PLXDC1, HCFC2, RNF4, ZNF300P1, ITGB1BP1, ACYP2, TCF25, SMAD4, CYB5R1, ADAM30, NEU1, C10orf71, DDRGK1, CDKL3, LOC100507537, GNPAT,
DLG2, MTR, NTF3, NOL12, GRM5, GIT2, CDC25B, UBAP1, GNPTG, MYO9A, TRPC6, SLC7A10, TMEM192, ARF5, DEGS1, POU3F4, MAP3K4, UBE2V2, MSTN, ARV1, NPY, OR7A10, ZC3H6, MPV17, PCED1A,
ATP4A, TNFRSF9, CLEC14A, RNF24, GPN1, PRAM1, ALOX15B, H3C3, A4GALT, FAM170B, RAP1GDS1, TDRP, FLJ30679, DCTN3, LOC100506175, CCDC30, STRN, GPR31, TREH, PHF1, SOX18, MYBPH, LOC100506470, TRIOBP, PI4KA,
ALCAM, HSPB9, SF3B6, ZNF385D, PRAF2, TRIM3, CALM2, GUCD1, PCDHB17P, PPP4R3C, C11orf40, RNF217-AS1, PRKG1, ALPP, SLC25A3, TMEM156, KCTD10, CENPBD1P, TMEM18, LOC100128288, HR, ARSI, RELL1, STMP1, ZNF660,
LOC100289092, CCN5, MS4A4A, GRIA3, NFU1, IGHV1-2, C22orf39, FGG, PTPRC, SPX, FKBP15, LOC374443, SLIT2-IT1, RHOBTB3, ATRAID, GINM1, RIT1, EMX2, TAB1, ANKRD13A, ZNF280D, ZDHHC13, COPS5, LIM2, ZC3H11D,
HCRT, NIM1K, CARD19, ROGDI, DCX, NUBP2, LOC91450, RBM18, SNX17, BTBD10, OCIAD1, ARL10, MYLK-AS1, ADGRE3, GDAP1L1, TEX56P, C9orf85, ARFGAP3, LYG1, PEX2, PNPLA2, ZNF747, CDK19, PDPN, NOL10,
NAA60, GYPE, B3GAT3, MT3, TP53I13, TRAPPC12, CCDC92, SP8, ATP6V0C, MRTFA, DEAF1, TSPAN4, MRPL55, IQCF4P, PDPK1, OR2L13, FBXL5, STX1B, C5orf47, SCG3, CACNA1C, H1-8, DENND6B, MAPDA, DISP1,
BCKDHA, PKD1L2, PDE6D, SPATA9, KLHL22, AGBL5, FAM181A-AS1, GEN1, MTRES1, RNH1, ANKLE1, SLC30A7, SCGB2A1, SPMIP5, ANKS3, CAPS, RNASEH1, CCDC171, ZNF767P, PDE6A, ATG5, HINT2, PCNX2, PCP2, SLC71A1
